Organism: Homo sapiens
Source: Enrichr library Rare Diseases GeneRIF Gene Lists
Set type: genes associated with a disease
Resource: https://www.ncbi.nlm.nih.gov/gene/about-generif

Genes (14):
ACE, ACE2, ACTA2, ADAMTS1, ELN, FBN1, MFAP5, MMP17, MYLK, NOS2, SMAD3, TGFB1, TGFBR1, TGFBR2

Set: Familial aortic dissection
